Organism: Homo sapiens
Source: Harmonizome dataset GeneRIF Biological Term Annotations
Set type: biological term
Association: gene-biological term associations from literature-supported statements describing functions of genes
Measurement: association by literature curation

Genes (373):
CLCNKA, KRAS, TP53BP1, AIM2, FUBP1, P2RX7, LAMC1, ADORA2A, SNCA, AICDA, CLCNKB, SPARC, CLDN1, GSTT1, CDKN1B, MSH2, APOB, IFNAR1, SPINK1, HLA-B, APOE, MT-TS1, TP63, WNT5A, PRKG1,
PPP1R9B, CDK4, MTSS1, SLC4A1, BRCA2, HNRNPA1, POMT1, S100A7, CYP3A5, ADGRB1, CFHR1, TERT, IKZF1, IDH1, CXCL11, ABCG1, SNRPN, CXCL2, TLR4, AQP4, P2RX4, WWOX, CRP, ATP7B, TNFSF10,
LCT, F11R, CD274, SYP, MTHFR, KLK1, CCT5, CYP2C9, DAZL, NES, SOX9, AVPR2, MIR10A, SHH, CDH3, COCH, SCARB1, CENPN, ITGA7, GSTM3, MPZ, CDKN2A, MSX1, CRYBG1, HTATIP2,
PRL, ID1, SLC7A5, CTSD, NFIC, PMS2, EGFR, CXCL3, GJB6, PUS1, TFF3, GUCY2D, ERBB2, GCG, GPT, BABAM1, MSH6, NMNAT3, IHH, KCNH2, CLIP1, ERCC1, CD44, CASP8, MIR20A,
IL13RA2, CYCS, NFKB1, CYP2D6, KIF2B, TP53, NPPA, CD40LG, HMOX1, PEBP1, PDGFRA, ATXN2, SLC5A5, CEBPB, NOD2, SLC29A3, F8, KRT1, ROR1, CNR1, EIF4G1, NDUFS3, CYP2C19, PTPRC, MMP9,
FECH, HMGA2, MSRA, NPPB, FOXG1, CFHR3, PTGES, LGALS3, SLC4A11, MIR17, DEK, NOTCH4, BAP1, ORAI1, FAAH, DNASE1, H3-4, PALB2, SDCCAG8, BCL2, NFKBIA, BDNF, CFTR, GDF9, UGT1A1,
IL27, ABCA1, CDX2, CTNNB1, TNF, NR0B1, GLB1, RNF43, IL6, ESR1, NOD1, SMAD3, PSD3, AMELY, TLR2, GNRHR, SYCP3, GJB2, HSD11B2, MYD88, CNR2, PTEN, CXCL12, ANGPT2, HLA-G,
APOC1, MTOR, TEK, SRC, SAA1, PDGFRB, JAK2, DNMT3A, ANGPT1, HLA-DMB, SLC39A4, IFIH1, MT-TH, AKAP4, FMO1, ERG, EWSR1, SLC38A3, GSPT1, RIGI, HTR1A, CLDN5, BAX, APP, FOXC1,
F5, ZBTB7A, IL12RB1, EPHA2, NTRK3, TUSC3, KRT10, AKAP9, GSTM1, ITGB1, DBI, MT-CO2, ARHGAP6, RASSF1, CD34, MLH1, GNAT1, ALDH2, TP53INP1, LAMB1, FGFR1, TUBB2B, NT5E, COL2A1, SMO,
TSHR, ENG, OFD1, NPY, BMP7, TPMT, RB1, CCR3, CYP19A1, CA9, NPM1, TNFRSF1A, NBN, SERPINA1, CTSE, TMPRSS2, RELA, PITX2, CIC, LAMB2, REG4, HAS1, NRAS, CALB2, HDAC4,
FANCD2, NMNAT1, CDKN1A, KIR2DS1, S100A9, SCARB2, FYN, CGB5, UBA3, GJA1, IDH2, F2, SLC6A4, GRM3, KCNJ13, MIR126, MVK, HIF1A, AQP2, CXCL8, STKLD1, ORAI3, POMC, RBM8A, COL7A1,
GHRL, FHIT, MASTL, NOTCH1, CASP4, CIP2A, CXCL1, FGFR2, H2AZ1, CDKN2B, PAX6, SCN5A, NPAP1, BRCA1, CHM, NLGN4X, IFNL1, HOGA1, FCGR2A, POLG, NQO1, MYC, PIKFYVE, CDKN1C, NTRK2,
CD163, TGFB1, LAMA1, CCT4, SOCS1, LPL, OXCT1, MYOC, CCR2, LARGE1, MAPRE1, CBL, HPS4, COL4A5, EEF1A1, MSRB2, PRF1, OXTR, GYPA, MPL, PLXNB1, SMARCB1, DDAH1, DPP4, CDH1,
BCAN, PPARA, NLRP3, CD24, SLC22A4, CYP2C8, PML, CCND3, KLKB1, BARX1, NF2, MC1R, CYP1B1, GP1BA, STMN1, CD247, GABRA3, PPP1R12A, DES, CLCN1, CXCR3, FOXL2, PRKN, AMPD1, LITAF,
SMAD4, SIX6, LRRK2, PXN, COL4A6, BEAN1, DLG5, BIRC5, CUBN, GGT1, KIT, CTTN, GNAS, EPCAM, LMBR1, NEWENTRY, SLC1A3, GJA5, GAPDHS, BRAF, DHRS4, NTRK1, ABCG2

Gene set: absent
